GO0035020 regulation of rac protein signal transduction
Rattus norvegicus, miEAA, miRWalk GO mature

microRNAs (1):
- rno-miR-290
